regulation of MyD88-independent toll-like receptor signaling pathway
Mus musculus, Gene Ontology annotations

Any process that modulates the frequency, rate, or extent of MyD88-independent toll-like receptor signaling pathway.

Identifier: GO:0034127
Synonyms: regulation ofMyD88-independent TLR signaling pathway; regulation ofMyD88-independent toll-like receptor signalling pathway
Parent terms: is a regulation of toll-like receptor signaling pathway
Regulates: regulates MyD88-independent toll-like receptor signaling pathway
Child terms with annotated genes: negative regulation of MyD88-independent toll-like receptor signaling pathway (1)
Aspect: biological process
Evidence codes: IMP mutant phenotype

Genes annotated directly (1):
- Irf7 (interferon regulatory factor 7): involved in, IMP PMID:15800576

Further genes annotated to more specific terms (1):
Sarm1
